Gene set: PMC6567456-13287 2019 1293 MOESM6 ESM.xls-UP-ENTREZ ID
Species: Homo sapiens
Database: Enrichr library Rummagene signatures
Study: PMC6567456
Set type: gene sets mined from supplementary tables of open-access papers
Resource: https://rummagene.com/

Labelled up (29):
- ANKRD37 (ankyrin repeat domain 37)
- ASGR1 (asialoglycoprotein receptor 1)
- BEND5 (BEN domain containing 5)
- BNIP3 (BCL2 interacting protein 3)
- BNIP3L (BCL2 interacting protein 3 like)
- CD300A (CD300a molecule)
- COX20 (cytochrome c oxidase assembly factor COX20)
- CYTH4 (cytohesin 4)
- DDIT4 (DNA damage inducible transcript 4)
- EGLN1 (egl-9 family hypoxia inducible factor 1)
- ERO1A (endoplasmic reticulum oxidoreductase 1 alpha)
- FAM216A (family with sequence similarity 216 member A)
- GBE1 (1,4-alpha-glucan branching enzyme 1)
- HK2 (hexokinase 2)
- KDM3A (lysine demethylase 3A)
- KIAA2013 (KIAA2013)
- LDHA (lactate dehydrogenase A)
- MYCT1 (MYC target 1)
- NARF (nuclear prelamin A recognition factor)
- PGAM1 (phosphoglycerate mutase 1)
- PGAM4 (phosphoglycerate mutase family member 4)
- PRDX4 (peroxiredoxin 4)
- RNMT (RNA guanine-7 methyltransferase)
- S100A10 (S100 calcium binding protein A10)
- SAP30 (Sin3A associated protein 30)
- SLC2A14 (solute carrier family 2 member 14)
- SLC2A3 (solute carrier family 2 member 3)
- UAP1L1 (UDP-N-acetylglucosamine pyrophosphorylase 1 like 1)
- ZNF395 (zinc finger protein 395)
